Organism: Mus musculus
Source: miEAA, GO Annotations mature

microRNAs (1):
- mmu-miR-466g

microRNA set: negative regulation of sodium ion transmembrane transport (GO:1902306)
